microRNA set: RAD23B
Species: Homo sapiens
Database: miEAA, NPInter mature

microRNAs (153):
hsa-miR-16-2-3p, hsa-miR-944, hsa-miR-3121-3p, hsa-miR-509-3-5p, hsa-miR-559, hsa-miR-568, hsa-miR-204-5p, hsa-miR-106b-3p, hsa-miR-1182, hsa-miR-580-3p, hsa-miR-135a-5p, hsa-miR-548u, hsa-miR-449b-3p, hsa-miR-497-3p, hsa-miR-28-3p, hsa-miR-548x-3p, hsa-miR-30e-3p, hsa-miR-23c, hsa-miR-30c-1-3p, hsa-miR-520a-3p, hsa-miR-4324, hsa-miR-1283, hsa-miR-4307, hsa-miR-6766-3p, hsa-miR-539-5p,
hsa-miR-6838-5p, hsa-miR-579-3p, hsa-miR-17-3p, hsa-miR-335-3p, hsa-miR-3163, hsa-miR-548k, hsa-miR-373-3p, hsa-miR-199b-3p, hsa-miR-1265, hsa-miR-138-2-3p, hsa-miR-744-3p, hsa-miR-4319, hsa-miR-30a-3p, hsa-miR-548t-5p, hsa-miR-3202, hsa-miR-302e, hsa-miR-125b-1-3p, hsa-miR-1323, hsa-miR-3148, hsa-miR-544b, hsa-miR-548d-3p, hsa-miR-302d-3p, hsa-miR-629-3p, hsa-miR-520b-3p, hsa-miR-548c-3p,
hsa-miR-520g-3p, hsa-miR-4274, hsa-miR-302a-3p, hsa-miR-20b-3p, hsa-miR-520c-3p, hsa-miR-3136-5p, hsa-miR-323b-3p, hsa-miR-1271-5p, hsa-miR-15a-3p, hsa-miR-23b-3p, hsa-miR-526b-3p, hsa-miR-374b-3p, hsa-miR-144-3p, hsa-miR-205-3p, hsa-miR-545-3p, hsa-miR-127-3p, hsa-miR-4782-3p, hsa-miR-15b-3p, hsa-miR-520e-3p, hsa-miR-488-3p, hsa-miR-548f-3p, hsa-miR-520d-3p, hsa-miR-302b-3p, hsa-miR-187-3p, hsa-miR-125a-3p,
hsa-miR-532-3p, hsa-miR-548h-5p, hsa-miR-508-3p, hsa-miR-548b-3p, hsa-miR-548o-3p, hsa-miR-491-3p, hsa-miR-3179, hsa-miR-155-3p, hsa-miR-3144-3p, hsa-miR-23a-3p, hsa-miR-211-5p, hsa-miR-548a-5p, hsa-miR-1200, hsa-miR-30b-3p, hsa-miR-548i, hsa-miR-875-3p, hsa-miR-29a-3p, hsa-miR-188-3p, hsa-miR-4262, hsa-miR-1976, hsa-miR-520h, hsa-miR-130a-3p, hsa-miR-372-3p, hsa-miR-640, hsa-miR-6807-3p,
hsa-miR-378a-3p, hsa-miR-181c-3p, hsa-miR-182-3p, hsa-miR-934, hsa-miR-708-3p, hsa-miR-4279, hsa-miR-328-3p, hsa-miR-195-3p, hsa-miR-96-3p, hsa-miR-30d-3p, hsa-miR-1257, hsa-miR-4251, hsa-miR-186-3p, hsa-miR-93-3p, hsa-miR-16-1-3p, hsa-miR-330-3p, hsa-miR-302c-3p, hsa-miR-181a-3p, hsa-miR-1193, hsa-miR-590-3p, hsa-miR-516a-3p, hsa-miR-217-5p, hsa-miR-338-3p, hsa-miR-106a-3p, hsa-miR-548w,
hsa-miR-181b-5p, hsa-miR-524-3p, hsa-miR-130b-3p, hsa-miR-410-3p, hsa-miR-150-3p, hsa-miR-2355-5p, hsa-miR-4270, hsa-miR-551b-3p, hsa-miR-548j-5p, hsa-miR-433-3p, hsa-miR-20a-3p, hsa-miR-136-3p, hsa-miR-509-3p, hsa-miR-877-3p, hsa-miR-519d-3p, hsa-miR-3134, hsa-miR-384, hsa-miR-199a-3p, hsa-miR-513a-3p, hsa-miR-548a-3p, hsa-miR-4282, hsa-miR-1287-5p, hsa-miR-219a-1-3p, hsa-miR-516b-3p, hsa-miR-424-3p,
hsa-miR-548e-3p, hsa-miR-3154, hsa-miR-181d-5p
